# normal protein localization to mitotic spindle midzone during metaphase

Organism: Schizosaccharomyces pombe
Source: PomBase single-locus phenotype annotations

A cell phenotype observed in the vegetative growth phase of the life cycle in which the localization of a protein to the mitotic spindle midzone during metaphase is normal (i.e. indistinguishable from wild type). The mitotic spindle midzone is the area in the center of the mitotic spindle where the spindle microtubules from opposite poles overlap.

Genes whose perturbation gives this phenotype (1):
- sgo2 (shugoshin Sgo2): sgo2delta (deletion, microscopy) PMID:28178520

Identifier: FYPO:0006645
Synonyms: normal protein localisation to mitotic spindle midzone during metaphase; normal protein localization to mitotic spindle midzone during metaphase during vegetative growth; normal protein localization to spindle midzone during metaphase during mitotic cell cycle
Parent terms: is a normal protein localization to mitotic spindle midzone
